parasegment
Drosophila melanogaster, FlyBase phenotype annotations (phenotypic class, or the anatomical structure affected)

Metameric unit of a Drosophila embryo whose boundaries are the compartment boundaries that run through the middle of adjacent segments, parallel to the segment boundaries.

Identifier: FBbt:00000138
Parent terms: is a anterior-posterior subdivision of organism; part of embryo
Child terms with annotated genes: parasegment 1 (4); parasegment 2 (4); parasegment 3 (4); parasegment 4 (5); parasegment 5 (4); parasegment 6 (4); parasegment 7 (3); parasegment 8 (5); parasegment 9 (4); parasegment 10 (5); parasegment 11 (4); parasegment 12 (5); parasegment 13 (6); parasegment 14 (4); parasegment 15 (3)

Genes whose perturbation gives this phenotype (3):
- ftz-f1 (ftz transcription factor 1): ftz-f1<209> PMID:9020363; ftz-f1<282> PMID:9020363; ftz-f1<3L-202-32> (germline clone, maternal effect); 3 more
- eve (even skipped): eve<1> PMID:11245576; eve<1> PMID:11311161; eve<E+L.8.4> PMID:11311161; 1 more
- ftz (fushi tarazu): ftz<ΔC.hs> PMID:10851140; ftz<hs.PS> PMID:11566109; ftz<3-413.hs> PMID:10851140; 4 more

Further genes annotated to more specific terms (7):
- Ubx (Ultrabithorax)
- eIF4A (eukaryotic translation initiation factor 4A)
- sqh (spaghetti squash)
- smo (smoothened)
- sdk (sidekick)
- abd-A (abdominal A)
- Abd-B (Abdominal B)
